Organism: Homo sapiens
Source: Enrichr library GeDiPNet 2023
Set type: genes associated with a disease
Resource: http://gedipnet.bicnirrh.res.in/

Genes (31):
- APP (amyloid beta precursor protein)
- AVP (arginine vasopressin)
- CSF2 (colony stimulating factor 2)
- CTSH (cathepsin H)
- GNAI1 (G protein subunit alpha i1)
- GNAI3 (G protein subunit alpha i3)
- GRP (gastrin releasing peptide)
- HCRT (hypocretin neuropeptide precursor)
- HLA-DQB1 (major histocompatibility complex, class II, DQ beta 1)
- HLA-DRB1 (major histocompatibility complex, class II, DR beta 1)
- HRH3 (histamine receptor H3)
- IL1A (interleukin 1 alpha)
- IL2 (interleukin 2)
- IL6 (interleukin 6)
- MEN1 (menin 1)
- MOG (myelin oligodendrocyte glycoprotein)
- NF2 (NF2, moesin-ezrin-radixin like (MERLIN) tumor suppressor)
- NGF (nerve growth factor)
- P2RY11 (purinergic receptor P2Y11)
- PDGFB (platelet derived growth factor subunit B)
- PDYN (prodynorphin)
- POFUT3 (protein O-fucosyltransferase 3)
- POMC (proopiomelanocortin)
- PREP (prolyl endopeptidase)
- SIGMAR1 (sigma receptor chaperone 1)
- SMARCB1 (SWI/SNF related BAF chromatin remodeling complex subunit B1)
- SUFU (SUFU negative regulator of hedgehog signaling)
- TAC1 (tachykinin precursor 1)
- TNFSF4 (TNF superfamily member 4)
- TRH (thyrotropin releasing hormone)
- ZNF365 (zinc finger protein 365)

Set: Amnesia
